FADS1
Homo sapiens, miEAA, miRTarBase mature

microRNAs (65):
hsa-miR-6787-3p, hsa-miR-4691-5p, hsa-miR-6864-3p, hsa-miR-4707-5p, hsa-miR-4722-5p, hsa-miR-5691, hsa-miR-4448, hsa-miR-129-5p, hsa-miR-212-5p, hsa-miR-544a, hsa-miR-192-5p, hsa-miR-219b-3p, hsa-miR-660-3p, hsa-miR-3189-5p, hsa-miR-4667-3p, hsa-miR-6793-3p, hsa-miR-4772-3p, hsa-miR-4797-5p, hsa-miR-4535, hsa-miR-6763-3p, hsa-miR-6875-3p, hsa-miR-6165, hsa-miR-4524a-3p, hsa-miR-8057, hsa-miR-4695-5p,
hsa-miR-5699-5p, hsa-miR-3180-5p, hsa-miR-3672, hsa-miR-4778-3p, hsa-miR-1306-5p, hsa-miR-4776-5p, hsa-miR-1-3p, hsa-miR-335-5p, hsa-miR-658, hsa-miR-1470, hsa-miR-215-5p, hsa-miR-4695-3p, hsa-miR-6792-3p, hsa-miR-302f, hsa-miR-671-3p, hsa-miR-665, hsa-miR-6840-3p, hsa-miR-525-5p, hsa-miR-3667-3p, hsa-miR-6752-3p, hsa-miR-6801-3p, hsa-miR-6736-3p, hsa-miR-1913, hsa-miR-5007-5p, hsa-miR-6734-3p,
hsa-miR-6805-3p, hsa-miR-6890-3p, hsa-miR-642a-5p, hsa-miR-8055, hsa-miR-711, hsa-miR-155-5p, hsa-miR-218-5p, hsa-miR-324-3p, hsa-miR-25-5p, hsa-miR-4758-3p, hsa-miR-924, hsa-miR-6810-3p, hsa-miR-5587-3p, hsa-miR-4768-3p, hsa-miR-520a-5p
